Organism: Dictyostelium discoideum
Source: Gene Ontology annotations
Aspect: biological process
Evidence codes: IBA biological aspect of ancestor; IEA electronic annotation; ISS sequence or structural similarity

Genes annotated directly (6):
- DDB_G0269884 (hypothetical protein): involved in, IBA
- DDB_G0289583 (DUF814 family protein): involved in, IBA
- ascc3 (DEAD/DEAH box helicase): involved in, ISS
- rnf160 (RING zinc finger-containing protein): involved in, IEA; IBA
- ascc2 (activating signal cointegrator 1 complex subunit): involved in, ISS
- rnf10 (RING zinc finger-containing protein): involved in, IBA

GO term: ribosome-associated ubiquitin-dependent protein catabolic process
The chemical reactions and pathways resulting in the breakdown of a protein or peptide encoded by an aberrant message and associated with a stalled ribosome. Degradation is initiated by the covalent attachment of a ubiquitin group, or multiple ubiquitin groups, to the ribosome-associated protein.
Identifier: GO:1990116
Synonyms: ribosome-associated ubiquitin-dependent protein breakdown; ribosome-associated ubiquitin-dependent protein catabolism; ribosome-associated ubiquitin-dependent protein degradation
Parent terms: is a proteasome-mediated ubiquitin-dependent protein catabolic process
